Regulator (lncRNA or gene): CRAL
Species: Homo sapiens
Database: LncTarD

Positively regulated targets (1):
- CYLD (CYLD lysine 63 deubiquitinase): Gastric cancer, ceRNA(miR-506), chemosensitivity(+); PMID 31885317
